# achondroplasia

Organism: Homo sapiens
Source: Alliance of Genome Resources disease annotations
Evidence codes: IAGP association of genotype and phenotype; IEA electronic annotation

An osteochondrodysplasia that is characterized by short stature caused by rhizomelic shortening of the limbs, characteristic facies with frontal bossing and midface hypoplasia, exaggerated lumbar lordosis, limitation of elbow extension, genu varum, and trident hand and that has material basis in heterozygous mutation in the fibroblast growth factor receptor-3 gene (FGFR3) on chromosome 4p16.3. Achondroplasia results in dwarfism due to the abnormal ossification of cartilage in the long bone.

Associated genes (6):
- NPR2 (natriuretic peptide receptor 2): implicated via orthology, IEA based on Npr2 (Mmu)
- SPRED2 (sprouty related EVH1 domain containing 2): implicated via orthology, IEA based on Spred2 (Mmu)
- PTHLH (parathyroid hormone like hormone): implicated via orthology, IEA based on Pthlh (Mmu)
- NPPC (natriuretic peptide C): implicated via orthology, IEA based on Nppc (Mmu)
- FGFR3 (fibroblast growth factor receptor 3): implicated, IAGP PMID:10377013; IAGP PMID:8078586; IAGP | implicated via orthology, IEA based on Fgfr3 (Mmu)
- ACAN (aggrecan): implicated via orthology, IEA based on Acan (Mmu)

Further genes annotated to more specific terms (5):
COL2A1, TRIP11, SLC26A2, COMP, HSPG2

Identifier: DOID:4480
Synonyms: ACH; achondroplasias; achondroplastic physique; chondrodystrophia; osteosclerosis congenita; skeleton-skin-brain syndrome
Parent terms: is a osteochondrodysplasia; is a Dwarfism
Child terms with annotated genes: pseudoachondroplasia (1); achondrogenesis type IA (1); achondrogenesis type IB (1); achondrogenesis type II (1); SADDAN (1); thanatophoric dysplasia (3)
